GO term: clathrin-sculpted glutamate transport vesicle membrane
Species: Homo sapiens
Database: Gene Ontology annotations
Description: The lipid bilayer surrounding a clathrin-sculpted glutamate transport vesicle.
Identifier: GO:0060203
Synonyms: clathrin sculpted glutamate constitutive secretory pathway transport vesicle membrane; clathrin sculpted glutamate transport vesicle membrane
Parent terms: is a transport vesicle membrane; is a clathrin-coated vesicle membrane; part of clathrin-sculpted glutamate transport vesicle
Aspect: cellular component
Evidence codes: TAS traceable author statement

Genes annotated directly: located in, TAS (4):
- RAB3A (RAB3A, member RAS oncogene family)
- SLC17A7 (solute carrier family 17 member 7)
- SYT1 (synaptotagmin 1)
- VAMP2 (vesicle associated membrane protein 2)
